# UDP-glucuronic acid

Organism: Homo sapiens
Source: Harmonizome dataset MW Enzyme Metabolite Associations
Set type: metabolite
Association: protein-metabolite associations from low-throughput or high-throughput metabolomics studies
Measurement: association by data aggregation

Genes (20):
CHPF, CHPF2, CHSY1, CHSY3, UGDH, UGT1A10, UGT1A4, UGT1A6, UGT1A7, UGT1A8, UGT1A9, UGT2A1, UGT2A2, UGT2B10, UGT2B15, UGT2B17, UGT2B28, UGT2B4, UGT2B7, UXS1

Link: https://www.kegg.jp/entry/C00167
